ASAP1
Homo sapiens, miEAA, miRTarBase mature

microRNAs (25):
hsa-miR-106b-5p, hsa-miR-136-3p, hsa-miR-136-5p, hsa-miR-203a-3p, hsa-miR-208a-3p, hsa-miR-208b-3p, hsa-miR-27b-5p, hsa-miR-3138, hsa-miR-3148, hsa-miR-32-5p, hsa-miR-432-5p, hsa-miR-4432, hsa-miR-4463, hsa-miR-4520-3p, hsa-miR-4635, hsa-miR-4720-3p, hsa-miR-493-3p, hsa-miR-499a-5p, hsa-miR-544a, hsa-miR-6124, hsa-miR-6864-5p, hsa-miR-8071, hsa-miR-8087, hsa-miR-875-3p, hsa-miR-98-5p
